r4 liminal central gray
Mus musculus (genes given as human orthologs), Harmonizome dataset Allen Brain Atlas Adult Mouse Brain Tissue Gene Expression Profiles

Set type: tissue
Association: gene-tissue associations by differential expression of gene across tissues
Measurement: gene expression by in situ hybridization

High expression (617):
BBOF1, IFT43, C11orf24, OR6F1, TMEM61, GPX2, SOX5, DFFB, LGALS2, ATAD3A, CST3, SLC28A3, TRPM7, USP39, CRIP3, GDAP1L1, SYCP2, SF3B2, WASHC5, HSPA4L, TONSL, USP20, HADHB, COG5, FAM135A,
GLRA2, DPYSL2, TCAIM, CLPTM1, NAP1L4, REL, PMEPA1, IBTK, FBXO33, TOR2A, PRDM11, MSGN1, DDX59, LIPT2, DBH, TMX2, MAP2K7, CASTOR2, PRKDC, NDC1, LEMD3, CA5A, CSGALNACT2, PM20D1, GADD45GIP1,
TC2N, MUL1, PPA1, DSTYK, GTF2E1, SRSF9, OVGP1, PSTK, STAU2, MAST2, FNDC5, AQP11, NELFB, ATG2B, RFXANK, RNF217, METTL15, STARD9, COL11A2, ABHD2, ZNF397, BATF, RAB33B, MID1, FAM81B,
SV2A, SERPINF1, WRAP53, TSPYL4, SLC16A1, RP2, SARAF, LAMB1, CHCHD10, FOXA3, PLEKHA8, DMRTA1, CCT3, TYMP, OSGIN2, KLHL38, STX17, PC, PHOX2A, KRT18, CFLAR, DDX21, PARN, ATP13A2, SRP68,
CLEC12B, RHOQ, NDUFA3, CYP7A1, ATL3, RLN3, TRIM66, LY6G5B, GRSF1, NMNAT1, CEPT1, ZNF112, GTF2F1, TMEM192, RIT2, SRP19, ZNRF4, LOC728392, OR51I2, KPNB1, TFAM, RPS27A, TSPAN32, NT5C3B, ACAD11,
DCUN1D1, COX11, PSMC1, CDV3, DISP1, ZNF622, LRRC47, TADA2B, C14orf119, FRMPD1, RABGAP1, CYB561, MAP1LC3B, EIF3K, MRPL18, RAVER1, ATG2A, ZNF142, PRKAR2A, SLC6A2, MTRF1L, GABPB1, SLC35B3, NDUFA7, FRY,
APMAP, DESI2, RNF141, NUDCD1, SAE1, FBXO9, RALGPS1, MRPS10, BOLA1, PCDHGA3, MRM1, PKD2L1, MIEF1, SDAD1, COBLL1, C16orf86, CTSV, ZNF276, FAM162A, C6orf118, MUS81, MARCHF11, NECAP1, AGAP3, TBXAS1,
SPTSSA, DDX24, AP3M1, CLDN1, SCPEP1, TMEM207, CHRNA1, PRPF18, TBL1XR1, PDZD7, HAGHL, PATJ, PRORP, SH3GL1, MSH3, IGFBP2, VLDLR, ALDH1A3, EIF3H, TAB3, BLOC1S1, PLEKHN1, AP1G1, COPRS, TRAPPC8,
IFNLR1, MOCS2, SLC23A2, MRPL49, ISCA2, PCOLCE2, TCN2, CD84, AKR1B1, LIMD1, FNDC8, ELAVL1, RIDA, AKT1, ZNF35, MAP1LC3A, HEPACAM2, CAND1, KRT34, PLAC8, USP29, IGSF23, OLIG3, TBC1D15, ACY3,
ZFYVE16, AGO1, SERAC1, SOSTDC1, TAFAZZIN, UBE2J1, NOM1, MGAT4B, KIF17, KLHL9, ZNF180, SNX32, UGT1A6, TRMT2B, RP1, IGDCC4, MROH9, PGPEP1L, ELOVL7, RXFP4, C4orf51, CLDN23, GEMIN7, SRP72, FAN1,
ATP5MK, STXBP2, PABIR1, LIN7C, PBDC1, CLCN7, MRPL24, PGCKA1, JAG2, PRMT3, BMP6, SIGLEC8, PHB1, ZUP1, EVX1, GORASP2, CREBL2, TTC38, SPSB1, TAFA5, DMAC2, ANKS3, CCT5, TOR1AIP1, ZNF329,
TMEM253, MAP3K4, TRMT112, XRRA1, RPS16, LIN52, NOX1, DTNBP1, TLN1, SNX30, GGA3, CRISP1, DGAT1, AGPAT3, FASTKD3, BBS1, PSMG1, SSBP3, ADPRM, SC5D, PYROXD1, OR4N5, PGM3, CAB39L, MIER3,
TRIM7, TTC9C, ASB14, NUCB1, SLC25A39, AVPR2, TMED3, RAP1GAP, SUSD3, STX7, EIF3J, PHKG2, DES, TMEM72, PALM2AKAP2, PREP, CYP2S1, HIGD2A, NAP1L3, DRG2, PWWP3B, ESD, MICALL2, DNM1L, ATP5MG,
TMEM165, ATP8B1, DAND5, SLC25A10, LETM2, P2RX5, KNTC1, ODAM, PBRM1, MOB4, CYP4F2, ADGRV1, OC90, CDX4, VAT1, APBA3, MDH1, BBS5, CRIPT, AZGP1, SLC35G2, UQCR11, HEATR3, TET2, NXPE3,
ALDH5A1, RSPH14, SELENOS, SLC31A1, RASSF6, NSMAF, KLHL29, SNTB1, SCAPER, MAST4, CATSPER2, ZEB1, ZWINT, KDM4D, ZNF585A, ITPKB, PIF1, SLC1A4, VAT1L, C3orf52, RASSF4, KLHL32, ALOX12, INO80D, FAM216B,
TAF6, AP3B2, USP34, SMARCC2, TM9SF4, NKPD1, LRRC72, APLP2, CAPN15, GHRH, UQCR10, DGUOK, AGR3, TRAF7, THOC7, EYA2, PANX2, CYS1, GTF2A1L, GSTO1, NSD2, CLMB, TMPRSS11A, PPTC7, EXOC4,
YPEL4, MRS2, BOD1L1, FLYWCH2, NHLH2, MAEL, CDAN1, EMX2, SOX21, COL9A2, CSNK1G2, RNF14, DNA2, KLHDC10, MRPL9, MKKS, RRM2B, MAVS, GABPA, ZSCAN30, KLHDC9, AMPD2, ZNF593, THOC5, KDM5D,
CRYBG2, P3H2, ALKBH1, SLC9D1, OTP, CEP41, ANKRD46, ALDH2, MCM9, TPCN1, SRSF10, TFF3, COX7B, TSPAN12, BICD1, COA3, ZFP69, RLIM, TXLNG, COA4, PHYKPL, ITSN2, EMB, ERMARD, KLK7,
PKN3, SMCO2, CCDC174, NEK9, NAGLU, UBR4, PSMB9, SHARPIN, C1QB, RNF166, DDX5, ZYG11A, LMNTD2, RPA2, SLC22A17, SUDS3, NXN, SMARCA5, GUK1, SCAP, INS, NDUFB8, ZNF398, SMPDL3A, TMED10,
INTS4, CCL3L3, RPL28, RAB22A, DHX35, CSK, TEX9, SAMD15, CCDC89, ELAPOR2, TBATA, DACH1, RBL2, NACC1, ANKS1A, CCT2, ASB1, UBE2D2, UCK1, C8orf82, CRAMP1, USP19, FEM1B, SDHB, BEND3,
RPP14, NDUFA9, STK39, NFE2L1, PNPO, BICD2, RUSF1, CCDC117, MIER1, GCNT2, TTN, TFRC, EPGN, NDUFB5, PSME3IP1, GRIP1, KLHL12, KRT82, LARS1, PEX16, ARMCX5, NT5C3A, SMG8, CHCHD4, SRI,
IFT81, ABCA4, CIAPIN1, EBPL, SHLD1, ADCY3, CLN8, GKAP1, JAK3, FAM227A, PRODH2, SH2D3C, POLR3K, NPLOC4, GPA33, LMNA, TMEM225, ADNP, MISO1, LAPTM5, KPLCE, DIP2C, NSDHL, RIMOC1, CAPZA3,
CUL4A, SGSM2, LRRC71, MRPL17, OSTN, TXNRD1, TBC1D9, ERLIN2, MAP6, MBTD1, TIMM22, MSH5, FBXO41, NFX1, TJP3, PPP2R3C, ALKBH5, CCDC38, TMEM87B, TRAPPC4, CTIF, DMBX1, HMX1, TMEM186, TTLL5,
SMG1, ADAMTSL4, SDK1, ZNF664, NSG1, CCND3, FAM229B, OSBPL7, PIM2, ENPP4, GAN, ITPKC, ZKSCAN5, SPECC1L, MAP1S, LAMA1, TMEM69, GALNTL5, CFAP97, CAND2, PSME3, SLC24A5, TYSND1, CCDC169-SOHLH2, MLLT1,
SLC25A17, BOD1, GNPDA2, GLRX3, PAX4, KIF9, CLK2, SGO1, GRK4, SHOC2, RPS17, ABRAXAS2, SMIM23, WDR73, CIB3, STX12, SFXN4

Low expression (366):
SMC4, TSPAN14, NCAPH, LIPG, PLA2G15, LPAR4, RAD51AP1, ATF7IP2, IL2RB, ZDHHC6, ZSWIM1, ARG1, PAN3, MAJIN, PPP1R9B, POLR3H, SLC66A1, CNGA1, NATD1, PKHD1L1, ZNF22, ILF2, CBX2, POU4F2, SSU72,
DHFR, ZDHHC4, PRSS23, EEFSEC, CD5, BCL2L11, OR52B2, RNPC3, ATP6V0C, AP5M1, HOXC12, AADAT, DUOXA1, ZSWIM3, TMEM174, OR10S1, TMEM144, RPS6KB1, MAIP1, GARIN5B, KLHL10, FGD2, WNK2, CDC20, TTC8,
TEP1, GABRA5, CDK19, SYTL4, MTX1, ILKAP, THBD, TOMM6, AGPAT5, SLC35E2B, TENM4, EPN2, ADAM10, ESRP2, GRHL1, CIMIP5, MPZ, ZPR1, PCDHGB3, ISY1-RAB43, WDR36, GSC, INF2, PGLS, HTRA4,
PRMT2IP, PROC, RAD54B, LAP3, CCDC77, TMEM121B, ANGEL1, NFU1, SLC25A41, ZCCHC24, OR1I1, TXNL4B, PACRGL, RAB27A, CCDC59, SMG5, ERBB2, SP6, MPP3, OR10P1, OR9A2, HIVEP2, C19orf25, MICAL1, OPLAH,
CHST4, MAN1C1, GDF6, SAA2-SAA4, HSD3B7, RFC3, HIGD1C, SP3, EXTL3, SLC41A1, SUSD6, RCC1, SH3TC2, H2AC15, ICAM2, METAP2, ITGB7, OPN4, EIF4EBP2, FRMD6, SIRPB1, A1CF, CPA4, MYADM, HTRA1,
KRT15, FBLIM1, SYNGR4, PLEKHF1, COL7A1, ANGPT2, FOXH1, SKA2, CLCA2, DHRS11, DAB1, CDKL5, AADAC, RBPJL, APPBP2, HOOK2, SCN3A, SLA2, EDARADD, DERL2, ZNF623, TRIB1, PSMG3, SACK1E, DOK3,
ETV2, C14orf39, CCNT2, SLC6A6, ZMAT5, RETREG1, ITM2B, SEBOX, SQOR, PLEKHG5, APOH, LRRC40, VPS37C, GET3, ACSF3, TRPC6, VAX1, CIZ1, MISP, APOBEC3B, PRSS45P, GTF2E2, XRN2, HORMAD2, KLK12,
PLXNC1, PPM1D, ACOT12, SLC35D3, CD53, MFAP2, OSBPL6, SERPINA1, MGAT1, CD300E, FUBP1, SPINDOC, LTF, LCOR, SI, RBM4B, SSTR4, TCAP, TLR1, RHEBL1, C11orf68, BTG2, KCNMB4, NEURL3, TMA16,
GOLT1A, TIMMDC1, PCDHGB5, SMC5, POLR2H, ANKRD2, NOC2L, BCL7C, SLC68A1, MTERF4, MCEMP1, ABTB2, ARHGEF25, MED25, COL22A1, CZIB, PNPLA1, LHX2, DLG1, ACO1, CXCL13, HTRA3, CARD11, HBS1L, CYRIA,
MOV10, IL18R1, SLC38A11, SORCS3, HOXB4, SLC9A1, BET1L, NHP2, SMPD4, CYB5D2, NARS2, YIPF4, HARS2, SOWAHD, PHF21B, PRKAG2, CDH16, UNG, NUMB, C6orf15, CCR5, SPATA2L, SSTR1, BRD3, ICOS,
RPAP2, ARFIP2, PRKD3, NUP88, CCDC154, GPR150, BTBD3, HES5, ETV5, TAS1R1, NAT14, BTBD2, CEP95, VPS51, RBM19, TRDMT1, PPP2R2C, BKGD, EFCAB7, FAM20A, SPMIP3, BNC1, OR8H1, KCNH5, MED26,
NPAS4, EFHB, SLC9A2, AVPI1, TBC1D10A, P2RY12, CSNK2A1, CPSF3, ERN1, CINP, CCSAP, ZC3H3, ZBTB35, P2RX7, GSTA3, MMP1, WNT10A, GSC2, CHST9, SCAMP2, FAM180A, CCR10, PLSCR1, ETV4, SSRP1,
CIDEA, NTM, RP1L1, TRAF1, RNF40, NAB1, NABP2, ESPNL, SLC16A11, SLC31A2, SWSAP1, PNMT, TERB1, GAB3, MFAP5, SHISA5, DCTPP1, TMEM202, C1QTNF3, FBXL18, MRI1, TNR, MTMR12, SBNO1, CRTC2,
GPN2, CD28, SLC17A4, SERBP1, PLA2G2F, NXNL1, TMEM100, LOXL4, OMA1, PSMD4, LRRC30, RLBP1, FCRL1, ARHGDIA, PHF23, KIF2C, ILK, RIMS2, PIWIL1, LOC152586, TEX55, ZC3H10, HHIPL2, INPP1, ERO1B,
THAP1, SGCE, MPIG6B, GPR155, FREY1, TMEM39B, ARHGEF17, YTHDF3, POP4, AVP, MTPN, CDHR5, HK2, NDUFB7, PRKAR2B, LYPD6
